Organism: Homo sapiens
Source: miEAA, miRPathDB GO Biological process mature

microRNAs (12):
hsa-miR-124-3p hsa-miR-130a-3p hsa-miR-146a-5p hsa-miR-146b-5p hsa-miR-182-5p hsa-miR-203a-3p hsa-miR-21-5p hsa-miR-214-3p hsa-miR-223-3p hsa-miR-34a-5p hsa-miR-892b hsa-miR-96-5p

microRNA set: positive regulation of NF-kappaB transcription factor activity
